Nontuberculous mycobacterial pulmonary infection
Homo sapiens, Human Phenotype Ontology gene annotations

An infection of the lung caused by environmental mycobacteria. Such infections can occur in individuals with predisposing lung disease or immune disease.

Identifier: HP:0032261
Parent terms: is a Opportunistic bacterial infection

Genes with this phenotype in their diseases (23):
- SLC6A14 (solute carrier family 6 member 14): Cystic fibrosis (ORPHA:586, very rare)
- SLC26A9 (solute carrier family 26 member 9): Cystic fibrosis (ORPHA:586, very rare)
- GSTM3 (glutathione S-transferase mu 3): Cystic fibrosis (ORPHA:586, very rare)
- TRAF3 (TNF receptor associated factor 3): immunodeficiency 132B (OMIM:621096, 2/9)
- IRF1 (interferon regulatory factor 1): immunodeficiency 117 (OMIM:620668, 2/2)
- CEACAM3 (CEA cell adhesion molecule 3): Cystic fibrosis (ORPHA:586, very rare)
- SLC9A3 (solute carrier family 9 member A3): Cystic fibrosis (ORPHA:586, very rare)
- KCNN4 (potassium calcium-activated channel subfamily N member 4): Cystic fibrosis (ORPHA:586, very rare)
- MIF (macrophage migration inhibitory factor): Cystic fibrosis (ORPHA:586, very rare)
- CLCA4 (chloride channel accessory 4): Cystic fibrosis (ORPHA:586, very rare)
- EDNRA (endothelin receptor type A): Cystic fibrosis (ORPHA:586, very rare)
- HFE (homeostatic iron regulator): Cystic fibrosis (ORPHA:586, very rare)
- TGFB1 (transforming growth factor beta 1): Cystic fibrosis (ORPHA:586, very rare)
- CEACAM6 (CEA cell adhesion molecule 6): Cystic fibrosis (ORPHA:586, very rare)
- MPEG1 (macrophage expressed 1): immunodeficiency 77 (OMIM:619223, 4/4)
- IRF4 (interferon regulatory factor 4): immunodeficiency 131 (OMIM:621097, 1/7)
- SLC11A1 (solute carrier family 11 member 1): Cystic fibrosis (ORPHA:586, very rare)
- HMOX1 (heme oxygenase 1): Cystic fibrosis (ORPHA:586, very rare)
- STX1A (syntaxin 1A): Cystic fibrosis (ORPHA:586, very rare)
- DCTN4 (dynactin subunit 4): Cystic fibrosis (ORPHA:586, very rare)
- GCLC (glutamate-cysteine ligase catalytic subunit): Cystic fibrosis (ORPHA:586, very rare)
- CFTR (CF transmembrane conductance regulator): Cystic fibrosis (ORPHA:586, very rare)
- SERPINA1 (serpin family A member 1): Cystic fibrosis (ORPHA:586, very rare)
